Organism: Homo sapiens
Source: Enrichr library PFOCR Pathways 2023
Set type: genes read from a pathway figure of a published paper
Resource: https://pfocr.wikipathways.org/

Genes (13):
SMAD3, CDK2, BAD, PAK3, ZEB1, SGK1, CDH1, ATG7, PTEN, CXCR4, SMAD2, SIRT2, CDC25A

Gene list: PMC5794649 F2
Study: PMC5794649
